PMC2290973__F2
Homo sapiens, Harmonizome dataset PFOCR Pathway Figure Associations 2024

Pathway Studio diagram of common regulators of differentially expressed genes (Pathway Figure Optical Character Recognition, )

Study: PMC2290973
Link: https://pfocr.wikipathways.org/figures/PMC2290973__F2.html
Set type: pathway
Association: protein-pathway associations extracted from figures in published literature
Measurement: association by literature curation

Genes (15):
CDC42 EP300 F2R ICAM1 KDR MEF2C NCAM1 PLG RAC2 SAG SMAD3 SOS1 STAT2 TAL1 TP53
